Organism: Danio rerio
Source: singleCellBase
Tissue: Retina

Markers, PMID 33004674 (6):
- cbln4 (cerebellin 4 precursor)
- onecut1 (one cut homeobox 1)
- lhx1b (LIM homeobox 1b)
- lhx1a (LIM homeobox 1a)
- onecut2 (one cut homeobox 2)
- calb1 (calbindin 1)

Cell type: Horizontal cells, Retina
Papers: Gene regulatory networks controlling vertebrate retinal regeneration
